# regenerating tissue

Organism: Danio rerio
Source: ZFIN single-gene phenotypes, by affected structure or process
Aspect: zebrafish anatomy

A portion of tissue that is regrowing after damage or amputation.

Genes whose perturbation gives this phenotype (1):
- fgfr1a (fibroblast growth factor receptor 1a): (cell population proliferation increased occurrence) fgfr1a<sa38715/sa38715> ZDB-PUB-190127-6

Further genes annotated to more specific terms (62):
unm_t31200, unm_t31219, unm_t31232, unm_t31322, unm_t31430, mmp13a.1, unm_t31364, unm_t31209, unm_t31227, unm_t31325, unm_t31321, unm_t31324, fgf20a, unm_t31508, unm_t31408, unm_t31270, unm_t31220, unm_t31320, unm_t31278, unm_t31285, unm_t31207, unm_t31230, unm_t31484, unm_t31402, unm_t31210,
unm_t31506, unm_t31439, unm_t31317, unm_t31276, unm_t31267, ctsk, unm_t31428, unm_t31283, unm_t31363, unm_t31485, unm_t31509, unm_t31405, erbb3b, unm_t31319, unm_t31401, unm_t31479, unm_t31404, hspd1, unm_t31226, unm_t31510, unm_t31507, unm_t31486, unm_t31478, unm_t31483, unm_t31429,
unm_t31480, unm_t31284, unm_t31269, unm_t31218, unm_t31281, unm_t31282, unm_t31228, unm_t31362, unm_t31225, unm_t31263, unm_t31407, unm_t31365

Identifier: ZFA:0005147
Synonyms: regenerating tissues
Parent terms: is a portion of tissue
Child terms with annotated genes: blastema (61); bone callus (1)
